increased cellular nicotinamide level
Schizosaccharomyces pombe, PomBase single-locus phenotype annotations

A cell phenotype observed in the vegetative growth phase of the life cycle in which the amount of nicotinamide measured in a cell is higher than normal.

Identifier: FYPO:0008446
Parent terms: is a increased cellular vitamin B3 level

Genes whose perturbation gives this phenotype (1):
- qns1 (glutamine-dependent NAD(+) synthetase): qns1+ (wild_type, Knockdown, Enzyme assay data) PMID:39378339
